# hsa-miR-3136-3p

Organism: Homo sapiens
Source: Harmonizome dataset TargetScan Predicted Conserved microRNA Targets
Set type: microRNA
Association: target gene-microRNA associations predicted using conserved miRNA seed sequences
Measurement: association by computational motif search

Genes (174):
SUMO3, KDM2A, PFN1, SMARCA1, PLOD2, HKDC1, DGKB, TLE1, TNS1, CTDNEP1, GLIS3, KLHL15, PEX5L, RNF24, SENP5, SH2B3, KLHL42, STXBP5L, CD46, LRRC55, AJAP1, MAP4, MTCL2, DYRK2, MEIS2,
ACVR1B, ACTR5, CERS2, MAP7D1, RNF121, SLC38A3, KRAS, CHD3, MMGT1, CEP85, TRIM46, TNPO2, SMYD1, LASP1, GLP1R, BBX, TSR2, GRK2, DCP1A, OTUB1, PFN2, SORL1, AHCYL1, RAB2B, LARP1B,
PROSER1, LPAR4, CIC, TBC1D13, GMEB2, ZKSCAN8, SLC4A8, USP12, NUMBL, SMARCD1, SLC16A2, PLCG1, KCNMA1, FCGRT, LCOR, UVRAG, ADAM19, VCP, CCDC88A, RASAL2, NRG2, SERP1, NGFR, LIMD2, HEG1,
CREBZF, VCPIP1, ZNF521, SEPTIN3, LINC03040, PRRC1, MICALL1, NOD2, FLI1, YIPF5, INAVA, STT3A, CITED2, SP1, TNFRSF1B, NICN1, USF1, DCX, MAGIX, CSRNP2, PRR14L, GRIK3, SHMT2, LNPK, USP47,
SPOPL, GSK3B, ZNF248, BLCAP, ALDH1A2, SEMA4F, FAM168B, TRIP10, CSF1R, RNASE13, PLXNA3, NRN1, CDK5R2, ARFIP2, IYD, COPZ1, MYO10, GIGYF2, RNMT, CPT1A, CCND2, TGM2, MXRA8, GON4L, XRRA1,
TGFBR3, CD2BP2, CBX5, WIZ, WDR82, MYO1C, HECTD4, DPF2, IKZF2, HMGA2, LRTM2, FGF7, RORA, SNX27, CSRNP3, AAK1, LYPLA2, BET1, NFIA, GRIK5, AKT2, ABHD4, ACSL6, FZD3, CD47,
PAIP2B, MSRB3, OTUD7B, RNF222, HDAC4, RNF40, KLHDC3, ATOH8, ENTPD1, ESS2, KMT2D, GPR26, RBM8A, STRN, CACNA1E, KCNN3, HIF1AN, STRBP, WASF2, SCRN1, FOSB, RHBDL3, TET3, RBMS2

Link: http://www.targetscan.org/cgi-bin/targetscan/vert_70/targetscan.cgi?mirg=hsa-miR-3136-3p
